systemic juvenile rheumatoid arthritis
Danio rerio, Alliance of Genome Resources disease annotations

A rheumatoid arthritis that involves an autoimmune disease onset in children under 16 which attacks the healthy cells and tissue of located in joint.

Identifier: DOID:676
Synonyms: juvenile arthritis; JUVENILE ARTHRITIS DUE TO DEFECT IN LACC1; Juvenile-Onset Still's Disease; Juvenile Onset Still Disease; juvenile rheumatoid arthritis; Still's disease
Parent terms: is a rheumatoid arthritis
Evidence codes: IEA electronic annotation

Associated genes (44):
- si:busm1-194e12.8 (si:busm1-194e12.8): marker via orthology, IEA based on HLA-DQA1 (Hsa)
- mhc2daa (major histocompatibility complex class II DAA gene): marker via orthology, IEA based on HLA-DQA1 (Hsa)
- il6r (interleukin 6 receptor): implicated via orthology, IEA based on IL6R (Hsa)
- mif (macrophage migration inhibitory factor): implicated via orthology, IEA based on MIF (Hsa)
- gstt1b (glutathione S-transferase theta 1b): implicated via orthology, IEA based on GSTT1 (Hsa)
- apcs (amyloid P component, serum): marker via orthology, IEA based on CRP (Hsa)
- mhc2dgb (major histocompatibility complex class II DGB gene): implicated via orthology, IEA based on HLA-DRB1 (Hsa); IEA based on HLA-DQB1 (Hsa), HLA-DRB1 (Hsa)
- hbl4 (hexose-binding lectin 4): marker via orthology, IEA based on MBL2 (Hsa)
- mhc1zba (major histocompatibility complex class I ZBA): implicated via orthology, IEA based on HFE (Hsa)
- zgc:123107 (zgc:123107): marker via orthology, IEA based on HLA-DQA1 (Hsa)
- mhc1zda (major histocompatibility complex class I ZDA): implicated via orthology, IEA based on HFE (Hsa)
- slc26a2 (solute carrier family 26 member 2): implicated via orthology, IEA based on SLC26A2 (Hsa)
- selp (selectin P): marker via orthology, IEA based on SELP (Hsa)
- gstt1a (glutathione S-transferase theta 1a): implicated via orthology, IEA based on GSTT1 (Hsa)
- ccr11.1 (chemokine (C-C motif) receptor 11.1): implicated via orthology, IEA based on CCR5 (Hsa)
- sele (selectin E): marker via orthology, IEA based on SELP (Hsa)
- mhc2dga (major histocompatibility complex class II DGA gene): marker via orthology, IEA based on HLA-DQA1 (Hsa)
- mhc1zca (major histocompatibility complex class I ZCA): implicated via orthology, IEA based on HFE (Hsa)
- ptpn22 (protein tyrosine phosphatase non-receptor type 22): implicated via orthology, IEA based on PTPN22 (Hsa)
- thbd (thrombomodulin): marker via orthology, IEA based on THBD (Hsa)
- crp5 (c-reactive protein, pentraxin-related 5): marker via orthology, IEA based on CRP (Hsa)
- ciita (class II, major histocompatibility complex, transactivator): implicated via orthology, IEA based on CIITA (Hsa)
- mhc2d8.45b1 (major histocompatibility complex class II d8.45b1): implicated via orthology, IEA based on HLA-DRB1 (Hsa); IEA based on HLA-DQB1 (Hsa), HLA-DRB1 (Hsa)
- sh2d7 (SH2 domain containing 7): implicated via orthology, IEA based on SH2D2A (Hsa)
- lacc1 (laccase domain multifunctional purine nucleosidase 1): implicated via orthology, IEA based on LACC1 (Hsa)
- il6 (interleukin 6 (interferon, beta 2)): marker via orthology, IEA based on IL6 (Hsa) | implicated via orthology, IEA based on IL6 (Hsa)
- mhc2dcb (major histocompatibility complex class II DCB gene): implicated via orthology, IEA based on HLA-DQB1 (Hsa), HLA-DRB1 (Hsa); IEA based on HLA-DRB1 (Hsa)
- mhc1zfa (major histocompatibility complex class I ZFA): implicated via orthology, IEA based on HFE (Hsa)
- ccr2 (C-C motif chemokine receptor 2): implicated via orthology, IEA based on CCR5 (Hsa)
- crp4 (C-reactive protein 4): marker via orthology, IEA based on CRP (Hsa)
- hbl2 (hexose-binding lectin 2): marker via orthology, IEA based on MBL2 (Hsa)
- mhc1zja (major histocompatibility complex class I ZJA): implicated via orthology, IEA based on HFE (Hsa)
- slc11a2 (solute carrier family 11 member 2): implicated via orthology, IEA based on SLC11A1 (Hsa)
- mbl2 (mannose binding lectin 2): marker via orthology, IEA based on MBL2 (Hsa)
- mhc2dab (major histocompatibility complex class II DAB gene): implicated via orthology, IEA based on HLA-DQB1 (Hsa), HLA-DRB1 (Hsa); IEA based on HLA-DRB1 (Hsa)
- hspd1 (heat shock protein family D (Hsp60) member 1): marker via orthology, IEA based on HSPD1 (Hsa)
- crp6 (C-reactive protein 6): marker via orthology, IEA based on CRP (Hsa)
- mhc1uma (major histocompatibility complex class I UMA): implicated via orthology, IEA based on HFE (Hsa)
- mhc1zea (major histocompatibility complex class I ZEA): implicated via orthology, IEA based on HFE (Hsa)
- crp7 (C-reactive protein 7): marker via orthology, IEA based on CRP (Hsa)
- hbl1 (hexose-binding lectin 1): marker via orthology, IEA based on MBL2 (Hsa)
- mhc1uba (major histocompatibility complex class I UBA): implicated via orthology, IEA based on HFE (Hsa)
- mhc2dbb (major histocompatibility complex class II DBB gene): implicated via orthology, IEA based on HLA-DRB1 (Hsa); IEA based on HLA-DQB1 (Hsa), HLA-DRB1 (Hsa)
- crp3 (C-reactive protein 3): marker via orthology, IEA based on CRP (Hsa)
